PMC6451017-41598 2019 42107 MOESM11 ESM.xlsx-all MYCN As Effector lincRNAs-mRNA Genes MYCN
Homo sapiens, Enrichr library Rummagene transcription factors

Study: PMC6451017
Set type: gene sets mined from supplementary tables of open-access papers
Resource: https://rummagene.com/

Genes (355):
CH25H, SPACDR, LRRN1, CD5, FAM107A, MTHFD2, APBB1IP, OLA1, CD2, GNA15, TNFRSF1B, FGD2, CLEC10A, PIK3IP1, HPDL, CCND2, TRAF1, FOXO1, TBC1D10A, SAMSN1, SELENOP, GNG4, RPS3, NPC2, VAMP5,
FCGRT, GSDMD, SLC16A1, TGFBR3, LACTB, CSRNP1, SPSB1, TNFRSF10C, UST, SNAP23, ARHGDIB, C7, HNRNPA1L2, PBXIP1, ZC3H12A, CCDC170, GTF3C3, CD40LG, FXYD5, DDX10, HCST, CD69, GMFG, HNRNPA1, SLAMF1,
IKZF1, WAS, RNF144B, TMEM50A, STK17B, MICALL2, ARRDC2, MAP3K8, TNFRSF10D, CTLA4, SUSD6, KLF4, PTGDS, HCLS1, FILIP1L, DNASE1L3, MAN1C1, MAP3K3, RPUSD4, GPR132, THBS1, ARHGEF6, RGS18, CHEK1, SGK1,
CCNB1IP1, ATP2A3, COA4, BTG2, ZDHHC18, AIF1, RASAL3, CD74, JUNB, FOSL1, ADGRE5, CYTIP, PTPRC, ICOS, TSPAN4, FGL2, USP15, SOCS1, TFAP4, AKIRIN1, PSAT1, P2RY10, IL2RB, NCF4, TMEM63A,
EGR3, CXCR4, TNFAIP3, GRAP2, TEX10, TSC22D3, TNFRSF10A, FOLR3, TACC1, CD3E, COTL1, CD83, CXCL1, RGL1, WDR12, TMEM35B, SERPINB1, PPP1R15A, LCK, CCDC88B, LTB, CD82, LRPPRC, TC2N, LDHB,
CLNS1A, TMSB4X, BIRC3, TRAT1, IRF4, IL10, RNF19B, HSF5, MCL1, SERPINB9, ITPRIP, FOLR2, ZFP36L1, ICAM1, CSF1, NR4A2, DPH1, SIRPA, CD6, PRR33, AREG, FOSL2, SLA2, FOSB, THBD,
ISCU, NUAK2, BCL6, DUSP5, DEF6, IL2RG, KLF6, CD44, IL10RA, TMEM97, GPX3, KLRB1, CPVL, HNRNPA1L3, SMAP2, TMEM71, TGFBR2, CREM, HID1, PLEKHO2, CCL2, NR4A3, CD48, EFHD2, ARHGAP45,
NPM1, GPR183, DPP4, CD59, UGCG, NXF1, YBX3, CCL19, PPAT, TNFRSF10B, TANK, NCKAP1L, JDP2, PHGDH, RPS24, RAC2, HAS2, JAML, SYNGR2, IL33, KLHL23, FLT3LG, VSIR, SLC9A9, ETS1,
ZFP36, RIPPLY2, TRAP1, TENT5C, BHLHE40, ADGRA3, RGS1, SLC2A14, SELPLG, MYLIP, RHOBTB3, GADD45B, TNFRSF14, HBEGF, FGD3, ST3GAL1, ZFP36L2, NEDD9, PTGS2, SH2D1A, CXCL2, WWP1, P2RY14, IRF8, ADGRE2,
FAM13A, SLA, LCP1, ERN1, MAFF, SKAP1, SPRY1, SPN, ATIC, TMA16, SIPA1, SLC22A3, SINHCAF, CCR4, RHOF, RNF43, EI24, PLA2G4A, ARAP2, CCN1, RUNX3, LDLRAP1, TEX15, CLEC9A, MAL,
FMNL1, NFATC2, ATF3, NR4A1, GPR65, MTAP, CD96, NFKB2, FOS, ITM2B, ALDH18A1, ARID5B, LATS2, GPR171, KLF2, CARD11, LCP2, NFATC1, KIAA1958, MPEG1, SLC2A3, PCED1B, FERMT3, LMNA, BIN2,
GRK2, PRKCH, RGCC, DUSP2, MOB3C, SERTAD1, PTGER4, TAMALIN, RASSF5, SPIDR, PAICS, TNFSF8, LEF1, DUSP22, IL16, EVI2A, ADAMTS1, TIMD4, RASGRP1, NOB1, SOCS3, VCAM1, SH2B3, CXCL3, S1PR1,
SRGN, TAGAP, FYB1, IL27RA, NUP35, CEBPB, CCDC69, IL18RAP, IL1B, NFKBIZ, PNRC1, NFKBIA, STX11, CD247, SDC3, DPP6, CREB3L4, ARHGAP15, KIAA0513, TCIM, MAFK, NUCLEOLIN, RAB20, THEMIS2, ITPRIPL1,
MYCN, IDO1, IL7R, TIPARP, EMP1, DCUN1D5, F3, MMP19, FARSB, CD7, ANXA1, PUS7, FTH1, ARID5A, PER1, CST7, EBI3, KLHL36, B4GALT1, IL2RA, CAVIN2, OSBPL1A, CEBPD, ELF1, BCL3,
OSMR, CASS4, NETO2, DUSP1, VAMP3
